Organism: Mus musculus
Source: miEAA, NPInter mature

microRNAs (9):
- mmu-miR-544-3p
- mmu-miR-26b-3p
- mmu-miR-1931
- mmu-miR-1946a
- mmu-miR-182-5p
- mmu-miR-298-5p
- mmu-miR-96-5p
- mmu-miR-137-3p
- mmu-miR-302d-3p

microRNA set: Slc6a9
